PMM2 (Homo sapiens): relations recorded in curated interaction databases

PMM2 interacts with ABCA9 (BioGRID) [PMID 33961781]; ACO2 (BioGRID) [PMID 35831314]; ACY3 (IntAct/BioGRID) [PMID 25416956, 26871637, 32296183]; AKR1C2 (BioGRID) [PMID 35831314]; AKR1C3 (BioGRID) [PMID 35831314]; ALDH4A1 (BioGRID) [PMID 35831314]; ANXA11 (BioGRID) [PMID 35831314]; BRD4 (IntAct) [PMID 22761572]; CFTR (IntAct) [PMID 36012204]; DCAF6 (BioGRID) [PMID 36688959]; DDX39A (BioGRID) [PMID 32393512]; EGFR (BioGRID) [PMID 28065597]; FABP5 (BioGRID) [PMID 35831314]; FKBP1A (BioGRID) [PMID 35831314]; GPI (BioGRID) [PMID 35831314]; HSPA8 (BioGRID) [PMID 32687490]; IGLC1 (BioGRID) [PMID 24981860]; L3MBTL4 (IntAct/BioGRID) [PMID 24981860]; LMNA (BioGRID) [PMID 32344865]; MAPT (IntAct) [PMID 35063084]; MAX (BIND) [PMID 12808131]; MEOX2 (BioGRID) [PMID 32296183]; MYC (BIND/BioGRID) [PMID 12808131, 29467282]; PEBP1 (BioGRID) [PMID 35831314]; PIR (BioGRID) [PMID 35831314].
PMM2 interacts with PLEKHA4 (BioGRID) [PMID 31091453]; PMM1 (IntAct/BioGRID) [PMID 26186194, 28514442, 33961781]; PPIL1 (BioGRID) [PMID 35831314]; PRKN (BioGRID) [PMID 35256949]; SEC14L2 (BioGRID) [PMID 35831314]; SELENBP1 (BioGRID) [PMID 35831314]; SETD4 (IntAct/BioGRID) [PMID 24981860]; SGK2 (IntAct/BioGRID) [PMID 32296183]; SLC25A5 (BioGRID) [PMID 26344197]; SLC25A6 (BioGRID) [PMID 26344197]; TAF1 (BIND) [PMID 12808131]; TAGLN3 (BioGRID) [PMID 22939629]; TRIM25 (BioGRID) [PMID 29117863]; TRIM28 (BioGRID) [PMID 29955894]; ZRANB1 (BioGRID) [PMID 35944360].